Organism: Arabidopsis thaliana
Source: Gene Ontology annotations
Aspect: cellular component
Further genes annotated only to more specific terms: 931
Evidence codes: EXP inferred from experiment; IEA electronic annotation; IMP mutant phenotype

Genes annotated directly (2):
- DOF2.4 (DNA binding with one finger 2.4): located in, EXP PMID:30626969; IEA
- AT3G15380 (Plasma-membrane choline transporter family protein): located in, IMP PMID:25008948

GO term: symplast
The interconnected cell membranes and intracellular regions of a plant. The interconnections occur via the plasmodesmata.
Identifier: GO:0055044
Parent terms: is a cellular anatomical structure
Child terms with annotated genes: plasmodesma (932)
